microRNA: mmu-miR-3544-3p
Species: Mus musculus
Database: DIANA-TarBase v9

Targets supported by HITS-CLIP (6):
Wnk1, Ier3, Brwd3, Plagl2, Rnf31, Pfkp
